GO0045648 positive regulation of erythrocyte differentiation
Mus musculus, miEAA, miRWalk GO mature

microRNAs (33):
- mmu-miR-124-3p
- mmu-miR-210-3p
- mmu-miR-106b-5p
- mmu-miR-326-3p
- mmu-miR-29b-3p
- mmu-miR-7b-5p
- mmu-miR-541-5p
- mmu-miR-181a-5p
- mmu-miR-126a-3p
- mmu-miR-126a-5p
- mmu-miR-206-3p
- mmu-miR-149-5p
- mmu-miR-200c-3p
- mmu-miR-425-5p
- mmu-miR-24-3p
- mmu-miR-324-3p
- mmu-let-7b-5p
- mmu-miR-136-5p
- mmu-miR-17-5p
- mmu-miR-155-5p
- mmu-miR-340-5p
- mmu-miR-30a-5p
- mmu-miR-20a-5p
- mmu-miR-301b-3p
- mmu-miR-30e-5p
- mmu-miR-503-5p
- mmu-miR-141-3p
- mmu-miR-200b-3p
- mmu-miR-297a-5p
- mmu-miR-223-3p
- mmu-miR-19b-3p
- mmu-miR-362-5p
- mmu-miR-145a-5p
